Organism: Canis lupus familiaris
Source: Gene Ontology annotations
Aspect: molecular function
Evidence codes: IBA biological aspect of ancestor; IEA electronic annotation

Genes annotated directly (1):
- FA2H: enables, IEA; IBA

GO term: fatty acid 2-hydroxylase activity
Catalysis of the hydroxylation of the C-2 position in a fatty acid. The 2-hydroxylation may occur on free fatty acids or within the fatty acyl chain of a sphingolipid.
Identifier: GO:0080132
Synonyms: fatty acid alpha-hydroxylase activity
Parent terms: is a oxidoreductase activity, acting on paired donors, with incorporation or reduction of molecular oxygen, another compound as one donor, and incorporation of one atom of oxygen
Child terms with annotated genes: free fatty acid 2-hydroxylase activity (1); 4-hydroxysphinganine ceramide fatty acyl 2-hydroxylase activity (1)
